Organism: Escherichia coli K-12
Source: Gene Ontology annotations
Aspect: molecular function
Evidence codes: EXP inferred from experiment; IBA biological aspect of ancestor; IDA direct assay; IEA electronic annotation; IMP mutant phenotype

Genes annotated directly (1):
- speE: enables, IDA PMID:23001854; IDA PMID:3526348; IMP PMID:3526348; EXP PMID:4572733; 2 more

GO term: spermidine synthase activity
Catalysis of the reaction: S-adenosylmethioninamine + putrescine = 5'-methylthioadenosine + spermidine.
Identifier: GO:0004766
Parent terms: is a transferase activity, transferring alkyl or aryl (other than methyl) groups
